tRNA cytidine N4-acetyltransferase activity
Canis lupus familiaris, Gene Ontology annotations

Catalysis of the reaction: a cytidine in tRNA + acetyl-CoA + ATP + H2O = ADP + an N4-acetylcytidine in tRNA + CoA + H+ + phosphate.

Identifier: GO:0051392
Synonyms: tRNA N4-acetyltransferase activity
Parent terms: is a N-acetyltransferase activity; is a catalytic activity, acting on a tRNA
Aspect: molecular function
Evidence codes: IBA biological aspect of ancestor

Genes annotated directly (1):
- NAT10 (N-acetyltransferase 10): enables, IBA
